Organism: Mus musculus
Source: miEAA, GO Annotations indirect mature

microRNAs (7):
mmu-miR-1938 mmu-miR-1953 mmu-miR-1901 mmu-miR-3089-5p mmu-miR-742-3p mmu-miR-136-5p mmu-miR-5106

microRNA set: nucleotidyltransferase activity (GO:0016779)
